Phenotype: resistance to chemicals: decreased (oxytetracycline)
Species: Candida albicans SC5314
Database: Candida Genome Database phenotype annotations
Parent terms: is a resistance to chemicals: decreased

Genes whose perturbation gives this phenotype (1):
- CTR1 (high-affinity Cu transporter): null, homozygous diploid, classical genetics PMID:12777486
